Disease: insulinoma
Species: Caenorhabditis elegans
Database: Alliance of Genome Resources disease annotations
Description: A pancreatic cystadenoma that is characterized by the overproduction of insulin.
Identifier: DOID:3892
Synonyms: beta-cell adenoma; beta-cell adenomas; beta-cell tumor; insulinomas; insulinoma tumor suppressor gene locus; insulin-producing tumor of islet cells
Parent terms: is a pancreatic cystadenoma; is a Islet Cell Adenoma
Evidence codes: IEA electronic annotation

Associated genes (5):
- cone-1 (Protein CASP): marker via orthology, IEA based on CUX1 (Hsa)
- rps-15 (Small ribosomal subunit protein uS19): marker via orthology, IEA based on Rps15 (Rno)
- R09B5.11 (Facilitated glucose transporter homolog): marker via orthology, IEA based on SLC2A2 (Hsa)
- ncam-1 (NCAM (neural cell adhesion molecule) homolog): marker via orthology, IEA based on NCAM1 (Hsa)
- fdgt-1 (Facilitated glucose transporter protein 1): marker via orthology, IEA based on SLC2A2 (Hsa)
